# organelle assembly

Organism: Mus musculus
Source: Gene Ontology annotations
Aspect: biological process
Further genes annotated only to more specific terms: 988
Evidence codes: IMP mutant phenotype; ISS sequence or structural similarity

The aggregation, arrangement and bonding together of a set of components to form an organelle. An organelle is an organized structure of distinctive morphology and function. Includes the nucleus, mitochondria, plastids, vacuoles, vesicles, ribosomes and the cytoskeleton. Excludes the plasma membrane.

Genes annotated directly (4):
- Abca3 (ATP-binding cassette, sub-family A member 3): involved in, IMP PMID:17540762
- Ythdf1 (YTH N6-methyladenosine RNA binding protein 1): involved in, ISS
- Ythdf2 (YTH N6-methyladenosine RNA binding protein 2): involved in, ISS
- Ythdf3 (YTH N6-methyladenosine RNA binding protein 3): involved in, ISS

Identifier: GO:0070925
Parent terms: is a organelle organization; is a cellular component assembly
Child terms with annotated genes: autophagosome assembly (111); acrosome assembly (49); phagolysosome assembly (17); female pronucleus assembly (2); male pronucleus assembly (1); multivesicular body assembly (19); cilium assembly (388); extracellular exosome assembly (1); postsynaptic specialization assembly (20); membraneless organelle assembly (401); melanosome assembly (20); spine apparatus assembly (1)
